Organism: Saccharomyces cerevisiae S288C
Source: Gene Ontology annotations
Aspect: biological process
Evidence codes: NAS non-traceable author statement

Genes annotated directly (2):
- MTQ2 (S-adenosylmethionine-dependent methyltransferase): involved in, NAS PMID:17008308
- TRM112 (RNA methylation protein TRM112): involved in, NAS PMID:17008308

Complexes and other annotated entities (1):
- MTQ2-TRM112 eRF1 methyltransferase complex: involved in, NAS PMID:17008308

Further genes annotated to more specific terms (2):
- RAI1 (decapping nuclease)
- RAT1 (ssRNA exonuclease RAT1)

GO term: positive regulation of termination of DNA-templated transcription
Any process that increases the rate, frequency or extent of DNA-templated transcription termination, the process in which transcription is completed; the formation of phosphodiester bonds ceases, the RNA-DNA hybrid dissociates, and RNA polymerase releases the DNA.
Identifier: GO:0060566
Synonyms: positive regulation of DNA-dependent transcription, termination; positive regulation of DNA-templated transcription, termination; positive regulation of termination of DNA-dependent transcription; positive regulation of transcription termination, DNA-dependent
Parent terms: is a regulation of termination of DNA-templated transcription; is a positive regulation of protein-containing complex disassembly; is a positive regulation of DNA-templated transcription
Regulates: positively regulates DNA-templated transcription termination
Child terms with annotated genes: positive regulation of termination of RNA polymerase II transcription (2)
